microRNA set: GO0030324 lung development
Species: Homo sapiens
Database: miEAA, miRWalk GO mature

microRNAs (149):
- hsa-miR-101-3p
- hsa-miR-421
- hsa-miR-30a-5p
- hsa-miR-19a-3p
- hsa-miR-361-5p
- hsa-miR-192-5p
- hsa-miR-15b-5p
- hsa-miR-9-5p
- hsa-miR-223-3p
- hsa-miR-221-3p
- hsa-miR-122-5p
- hsa-miR-125a-5p
- hsa-let-7d-5p
- hsa-miR-760
- hsa-miR-193b-3p
- hsa-miR-16-5p
- hsa-miR-34b-5p
- hsa-miR-29a-3p
- hsa-miR-26b-5p
- hsa-miR-145-5p
- hsa-miR-200a-3p
- hsa-miR-373-3p
- hsa-miR-335-5p
- hsa-miR-1226-3p
- hsa-miR-93-5p
- hsa-miR-222-3p
- hsa-miR-218-5p
- hsa-miR-146a-5p
- hsa-miR-34a-5p
- hsa-miR-22-3p
- hsa-miR-130b-3p
- hsa-miR-130a-3p
- hsa-miR-20b-5p
- hsa-miR-31-5p
- hsa-miR-147a
- hsa-miR-326
- hsa-miR-181a-5p
- hsa-miR-652-3p
- hsa-miR-107
- hsa-miR-202-3p
- hsa-miR-34c-5p
- hsa-miR-330-3p
- hsa-miR-195-5p
- hsa-miR-590-3p
- hsa-miR-29c-3p
- hsa-miR-520g-3p
- hsa-miR-18b-5p
- hsa-miR-10a-5p
- hsa-miR-98-5p
- hsa-miR-140-3p
- hsa-miR-124-3p
- hsa-miR-186-5p
- hsa-let-7a-5p
- hsa-miR-1301-3p
- hsa-miR-17-5p
- hsa-miR-26a-5p
- hsa-miR-199b-5p
- hsa-miR-18a-3p
- hsa-miR-154-5p
- hsa-miR-372-3p
- hsa-miR-200b-3p
- hsa-miR-455-3p
- hsa-miR-425-5p
- hsa-miR-142-3p
- hsa-miR-21-5p
- hsa-miR-181d-5p
- hsa-miR-7-5p
- hsa-miR-374a-5p
- hsa-let-7b-5p
- hsa-miR-346
- hsa-miR-204-5p
- hsa-miR-1260b
- hsa-miR-378a-3p
- hsa-miR-19b-1-5p
- hsa-miR-30a-3p
- hsa-miR-194-5p
- hsa-miR-18a-5p
- hsa-miR-148a-3p
- hsa-miR-331-3p
- hsa-miR-29b-3p
- hsa-miR-27a-3p
- hsa-miR-1-3p
- hsa-miR-182-5p
- hsa-miR-363-3p
- hsa-miR-519a-3p
- hsa-miR-25-3p
- hsa-miR-32-5p
- hsa-miR-200c-3p
- hsa-miR-100-5p
- hsa-miR-134-5p
- hsa-miR-125b-5p
- hsa-miR-23a-3p
- hsa-miR-92b-3p
- hsa-miR-383-5p
- hsa-miR-205-5p
- hsa-miR-141-3p
- hsa-miR-424-5p
- hsa-miR-150-5p
- hsa-let-7f-5p
- hsa-miR-140-5p
- hsa-miR-138-5p
- hsa-miR-877-5p
- hsa-miR-877-3p
- hsa-miR-92a-3p
- hsa-let-7c-5p
- hsa-let-7d
- hsa-miR-320a-3p
- hsa-miR-106b-5p
- hsa-miR-375-3p
- hsa-miR-524-5p
- hsa-miR-185-5p
- hsa-miR-520h
- hsa-miR-181b-5p
- hsa-miR-20a-5p
- hsa-miR-769-5p
- hsa-miR-328-3p
- hsa-miR-215-5p
- hsa-miR-615-3p
- hsa-miR-106b-3p
- hsa-miR-30b-5p
- hsa-miR-149-5p
- hsa-miR-296-3p
- hsa-miR-744-5p
- hsa-miR-324-5p
- hsa-miR-23b-3p
- hsa-miR-183-5p
- hsa-miR-484
- hsa-miR-429
- hsa-miR-378a-5p
- hsa-miR-625-5p
- hsa-miR-133a-3p
- hsa-miR-320b
- hsa-miR-99b-5p
- hsa-miR-103a-3p
- hsa-miR-503-5p
- hsa-miR-34b-3p
- hsa-miR-148b-3p
- hsa-miR-130b-5p
- hsa-miR-30c-5p
- hsa-miR-126-3p
- hsa-let-7g-5p
- hsa-miR-106a-5p
- hsa-miR-15a-5p
- hsa-miR-155-5p
- hsa-miR-504-5p
- hsa-let-7e-5p
- hsa-miR-193a-5p
- hsa-miR-19b-3p
- hsa-miR-302d-3p
